Carcinomatosis of peritoneal cavity
Homo sapiens, DisGeNET, all sources

UMLS: C0346990
Class: Neoplastic Process

Score 0.3 or more (10):
- CTNNB1 (catenin beta 1)
- CALB2 (calbindin 2)
- MLANA (melan-A)
- MCAM (melanoma cell adhesion molecule)
- MUC1 (mucin 1, cell surface associated)
- SLC2A1 (solute carrier family 2 member 1)
- VIM (vimentin)
- WT1 (WT1 transcription factor)
- PDPN (podoplanin)
- IGF2BP3 (insulin like growth factor 2 mRNA binding protein 3)

Score 0.1 to 0.3 (1):
- TWIST1 (twist family bHLH transcription factor 1)

Score below 0.1, mostly text-mined (96):
CEACAM5 SERPINA5 CEACAM3 CEACAM7 PSG2 SMUG1 CXCL12 TGFB1 TP53 CXCR4 KLK3 ARR3 BRCA1 BRCA2 CASR CXADR ESR2 HGF IFNG KRAS EPCAM MET PGK1 PLAG1 PRKAR1A
PROS1 SPG7 SLC16A4 SLC16A3 NPEPPS NR1I3 TRIM13 PSAT1 COL18A1 CXADRP1 AGTR1 AMBP AREG ATF3 BDNF BNIP3 BNIP3L BRAF C1QBP CD8A CD80 CD86 CDKN2A CDKN3 CTLA4
ATN1 HBEGF EGFR FGFR2 MTOR FSHR IL2RG ING2 KDR KLRC1 SMAD2 MLH1 MMP2 NTRK2 OPRM1 PF4 PIK3CA REV3L RPS6KB1 SSAV1 SST TAC1 TFAP2A TGFBI TSPY1
VEGFA BAP1 GEMIN2 SOCS1 CFLAR SCAF11 NHERF2 ZEB2 TRIM28 HPS5 B3GAT1 GPKOW DCDC2 PROK1 DCLK3 IL33 MUC16 PROKR2 CLEC4D TSPY3 TSPY10
